# adult spinal muscular atrophy

Organism: Mus musculus
Source: Alliance of Genome Resources disease annotations
Evidence codes: IEA electronic annotation

A spinal muscular atrophy that is characterized by progressive muscular weakness and motor disability that typically presents in the third decade of life and has material basis in mutations in the SMN1 or SMN2 genes that are required for the survival of motor neurons.

Associated genes (1):
- Smn1 (survival motor neuron 1): implicated via orthology, IEA based on SMN1 (Hsa)

Identifier: DOID:0050529
Synonyms: SMA4; spinal muscular atrophy 4; spinal muscular atrophy, adult form; spinal muscular atrophy, proximal, adult, autosomal recessive; spinal muscular atrophy, type IV
Parent terms: is a autosomal recessive disease; is a spinal muscular atrophy
